Organism: Homo sapiens
Source: ChEA3 tissue library, upper GI
Content: genes co-expressed with the factor in samples of this tissue

Co-expressed genes (300):
HOXA11, CCDC87, EPPK1, RAB19, RP11-80H5.5, DGKZP1, EFNA2, AC129492.1, RP11-77K12.1, GRIN1, ALG1L8P, UBE2FP1, CYP26C1, DUX4L9, RP11-382N13.3, RP11-141C7.3, DADB-127H9.10, RABL6, C17orf100, NRARP, GPR75-ASB3, TMEM238, MYO1D, THEM6, ELOA2,
GPT, CA7, PVRIG2P, RP11-697N18.2, FOXE3, SOWAHA, HIRAP1, GAL3ST2, RP5-1061H20.3, RXFP4, RP11-47A17.2, RP11-434H6.2, URAD, SLC6A7, NXPE1, RP11-578F21.6, KB-1247B1.1, ZNF965P, SRD5A3P1, MUC2, SPMAP2L, BCRP8, SDHDP2, DUSP8P2, RP11-110J1.2,
AC024060.1, RP11-613E4.4, GSG1L, RPS3P2, AC104073.1, TMEM72, PRB1, PROB1, NXPE4, TOR4A, RBMXL3, H3-4, RP11-641C17.1, ZNF511-PRAP1, NUTM2G, KCNA6, CCDC92B, FOXD2, AC017028.1, CTD-3222D19.2, PCDH8P1, RP11-241M13.2, UGT1A13P, CHCHD4P4, CHAT,
RP11-807H22.6, LETM1P2, NEU4, CDC42EP3P1, RP11-95J11.1, FKBP1AP2, DGKQ, RP5-998G20.1, TRBV29OR9-2, RP11-148O7.2, CTC-344H19.6, ACSS2, WNK2, GP9, ATOH1, FAM47A, NRSN1, KIR3DS1, USP35, AC005838.2, DDI1, CEACAM16, YR211F11.2, NPY4R, AIFM3,
RP11-7G12.2, SP8, RP11-43P8.2, RP11-15J10.9, EIF4HP2, PCK1, MYL6BP1, STUM, RP11-328P23.3, CEP170B, KLK4, SLC32A1, REPS2, AGGF1P6, AC092384.1, RP11-451H23.1, FCGBP, RETNLB, TNRC18, ITIH3, CAPN15, KLK15, RP11-12J10.3, CDX2, WFDC6,
DISP2, GAPDHP27, CDX1, RP11-560G2.2, AC018867.1, RP11-172C16.5, RP11-212F11.1, OMP, ANGPTL8, CDHR1, AC096649.1, RP1-4G17.5, RP11-343B22.2, NDOR1, AJM1, CTB-25J19.1, MTCO3P9, TUBAL3, RP11-62C3.10, RP11-334A14.2, RP11-603B24.2, NOTCH1, SPACA4, KCNJ9, RP11-497H16.5,
YTHDF1P1, RP11-172C16.4, HTATSF1P2, RP11-443P15.2, TEKTIP1, TYRO3P, CDSN, OAZ2, CES3, H2AZP6, AMN, ABCA2, CTAGE14P, HAND1, HOXA10, NAPRT, RP11-823P9.3, INTS1, REXO1, ATF4P3, RP11-49C9.2, BRAT1, MYO9B, RP11-407N17.2, RP11-440E5.1,
HNRNPUL2-BSCL2, SPATA46, SCRIB, ARHGEF10L, AC024937.4, AGRN, MYO7B, AGGF1P2, RP11-766H1.1, ARHGEF16, ABR, ANAPC2, SNRNP70, RP11-795J1.2, CLUH, AC093162.5, PHGR1, RNPEP, CTD-2012J19.1, RP4-659I19.1, UGT1A3, ZFHX3, RP11-349G13.3, DTX2P1, RP11-5A19.5,
OR2A13P, PPP2R2DP1, AC013268.3, LEFTY1, FRMPD2B, ANKRD30BL, LGALS4, RP11-346C16.2, RP11-255H23.5, LLGL2, ZIC3, RP11-1223D19.5, TFAP2E, PRB3, SKOR2, CC2D1A, MYH14, TEDC1, TPM3P7, PLEC, HR, STK11, PTGDR, SLC34A3, ATP2A3,
AC114812.5, ZNF219, UGT1A9, ITPKA, SH2D5, RP11-314N13.10, RNF113B, ANO7, ENTPD8, ZZEF1, MBOAT7, RP11-208G20.3, RP11-178C3.8, ABCG8, SH3GL1P2, LA16C-360H6.2, SBF1P1, RP4-800G7.3, KCNV2, HMGA1P2, RP11-1007J8.1, PRELID1P3, MUC4, MICAL3, RP11-565P22.6,
TRIM11, TINAGL1, MLEC, RP11-379I19.2, RPL35AP30, RP11-678G14.5, TSSK6, FBXL19, HSD11B2, GULOP, USP32P3, ESRRA, ZBTB7A, INHBC, LDHD, PSORS1C2, KIFC2, GUSBP8, CTC-398G3.6, TRIM14, SDHAP2, PLCB3, RP11-357K9.2, RP11-780M14.1, IL17RE,
LIMK2, SRP9P1, FIBCD1, MPST, RP11-476C8.2, SLC38A10, TRPM4, RP11-267D19.2, ABCA7, NEURL1, DAB2IP, PADI2, ZNRF2, CCNJP2, SLC25A6P3, AC073063.10, ELMO3, GRAMD4, TRAJ33, AC009299.5, ITGB4, NUP210, RAVER1, AC133644.3, EIF3B

Transcription factor: HOXC12 (homeobox C12)
